RASL11A (Homo sapiens): relations recorded in curated interaction databases

RASL11A interacts with ARHGEF17 (BioGRID) [PMID 33961781]; DTYMK (BioGRID) [PMID 33961781]; ELAVL1 (BioGRID) [PMID 19322201]; HTT (IntAct) [PMID 32814053]; MBL2 (BioGRID) [PMID 33961781]; PKLR (BioGRID) [PMID 33961781]; PRPS1L1 (BioGRID) [PMID 33961781]; RTF2 (BioGRID) [PMID 33961781]; SAR1B (BioGRID) [PMID 33961781]; SBDS (BioGRID) [PMID 33961781]; TIGIT (BioGRID) [PMID 33961781]; TMOD1 (BioGRID) [PMID 33961781]; TPK1 (BioGRID) [PMID 33961781].